# audiogenic seizures

Organism: Rattus norvegicus
Source: Rat Genome Database, Mammalian Phenotype annotations

a reflex seizure triggered by loud noises

Genes whose perturbation gives this phenotype (3):
- Lgi1 (leucine-rich, glioma inactivated 1): PMID:30813600
- Lig1 (DNA ligase 1): PMID:30813600
- Wwox (WW domain-containing oxidoreductase): PMID:19500159

Identifier: MP:0001496
Parent terms: is a convulsive seizures; is a environmentally induced seizures
